Organism: Homo sapiens
Source: Harmonizome dataset Tabula Sapiens Gene-Cell Associations
Set type: cell type
Association: gene-cell type associations by differential expression of gene across cell types
Measurement: gene expression by RNA-seq

Genes (100):
- SLC6A4 (solute carrier family 6 member 4)
- TPM1 (tropomyosin 1)
- ZG16B (zymogen granule protein 16B)
- SLC8A1 (solute carrier family 8 member A1)
- CSTB (cystatin B)
- TNNT2 (troponin T2, cardiac type)
- GATM (glycine amidinotransferase)
- TMEM38A (transmembrane protein 38A)
- LDB3 (LIM domain binding 3)
- PBLD (phenazine biosynthesis like protein domain containing)
- SFTA2 (surfactant associated 2)
- SLC25A4 (solute carrier family 25 member 4)
- CRYZ (crystallin zeta)
- OBSCN (obscurin, cytoskeletal calmodulin and titin-interacting RhoGEF)
- GSTM3 (glutathione S-transferase mu 3)
- CRYAB (crystallin alpha B)
- NAV1 (neuron navigator 1)
- AKR1B1 (aldo-keto reductase family 1 member B)
- EMC10 (ER membrane protein complex subunit 10)
- MACROD2 (mono-ADP ribosylhydrolase 2)
- CACNB2 (calcium voltage-gated channel auxiliary subunit beta 2)
- FILIP1 (filamin A interacting protein 1)
- CSTA (cystatin A)
- LPCAT1 (lysophosphatidylcholine acyltransferase 1)
- ALDH1B1 (aldehyde dehydrogenase 1 family member B1)
- CMBL (carboxymethylenebutenolidase homolog)
- LRRK2 (leucine rich repeat kinase 2)
- PEG10 (paternally expressed 10)
- BHMT2 (betaine--homocysteine S-methyltransferase 2)
- CRYL1 (crystallin lambda 1)
- ITGA8 (integrin subunit alpha 8)
- SLC16A4 (solute carrier family 16 member 4)
- PPP1R12B (protein phosphatase 1 regulatory subunit 12B)
- RYR2 (ryanodine receptor 2)
- SFTPB (surfactant protein B)
- ISYNA1 (inositol-3-phosphate synthase 1)
- APOBEC2 (apolipoprotein B mRNA editing enzyme catalytic subunit 2)
- C1QB (complement C1q B chain)
- RNF152 (ring finger protein 152)
- ILDR2 (immunoglobulin like domain containing receptor 2)
- FDX1 (ferredoxin 1)
- CSF3 (colony stimulating factor 3)
- TMOD1 (tropomodulin 1)
- MSMB (microseminoprotein beta)
- SERPINE1 (serpin family E member 1)
- HOPX (HOP homeobox)
- PRICKLE1 (prickle planar cell polarity protein 1)
- FGF18 (fibroblast growth factor 18)
- FN1 (fibronectin 1)
- ESYT3 (extended synaptotagmin 3)
- ECHDC3 (enoyl-CoA hydratase domain containing 3)
- ALDH4A1 (aldehyde dehydrogenase 4 family member A1)
- SOX12 (SRY-box transcription factor 12)
- LRRC49 (leucine rich repeat containing 49)
- DUOX1 (dual oxidase 1)
- PSAT1 (phosphoserine aminotransferase 1)
- MDH1 (malate dehydrogenase 1)
- CAND2 (cullin associated and neddylation dissociated 2 (putative))
- RAMP1 (receptor activity modifying protein 1)
- FCN1 (ficolin 1)
- SC5D (sterol-C5-desaturase)
- APOB (apolipoprotein B)
- MUC1 (mucin 1, cell surface associated)
- COL1A1 (collagen type I alpha 1 chain)
- NEXN (nexilin F-actin binding protein)
- NES (nestin)
- IL33R (interleukin 33 receptor)
- RGN (regucalcin)
- MYH11 (myosin heavy chain 11)
- MASP1 (MBL associated serine protease 1)
- DENND5B (DENN domain containing 5B)
- SV2A (synaptic vesicle glycoprotein 2A)
- CCDC80 (coiled-coil domain containing 80)
- HILPDA (hypoxia inducible lipid droplet associated)
- PDLIM5 (PDZ and LIM domain 5)
- NAT14 (N-acetyltransferase 14 (putative))
- TNFAIP6 (TNF alpha induced protein 6)
- BDH2 (3-hydroxybutyrate dehydrogenase 2)
- TMEM178A (transmembrane protein 178A)
- SHMT1 (serine hydroxymethyltransferase 1)
- RXRG (retinoid X receptor gamma)
- CXCL1 (C-X-C motif chemokine ligand 1)
- MYH10 (myosin heavy chain 10)
- FRMD3 (FERM domain containing 3)
- TPM2 (tropomyosin 2)
- SUGCT (succinyl-CoA:glutarate-CoA transferase)
- TENM3 (teneurin transmembrane protein 3)
- SEC61A2 (SEC61 translocon subunit alpha 2)
- ACTA2 (actin alpha 2, smooth muscle)
- FASN (fatty acid synthase)
- PGR (progesterone receptor)
- FTL (ferritin light chain)
- MYL9 (myosin light chain 9)
- SPEG (striated muscle enriched protein kinase)
- S100A9 (S100 calcium binding protein A9)
- ETV1 (ETS variant transcription factor 1)
- HSD17B6 (hydroxysteroid 17-beta dehydrogenase 6)
- ARHGAP42 (Rho GTPase activating protein 42)
- MEIS2 (Meis homeobox 2)
- APOE (apolipoprotein E)

Gene set: Lung-fibroblast
fibroblast from lung associated with CL_0000057 (Tabula Sapiens)
